Organism: Homo sapiens
Source: GTRD 20.06 (part 2 of 11)
Method: at least one ChIP-seq meta-cluster of the factor in the promoter, -1000 to +100 bp from the transcription start site

Bound genes, continued:
AL133499.1 AL133520.1 AL133551.1 AL135818.1 AL135818.2 AL135905.1 AL135910.1 AL135923.1 AL135924.2 AL135934.1 AL135960.1 AL136115.1 AL136115.2 AL136131.3 AL136141.1 AL136172.1 AL136181.1 AL136295.2 AL136301.1 AL136307.1 AL136309.4 AL136360.2 AL136361.1 AL136368.1 AL136376.1
AL136526.1 AL136982.7 AL136987.1 AL137009.1 AL137024.1 AL137026.1 AL137027.1 AL137060.3 AL137071.1 AL137078.1 AL137246.1 AL137246.2 AL137779.1 AL137784.2 AL137798.1 AL137802.2 AL137856.1 AL138760.1 AL138762.1 AL138767.1 AL138799.2 AL138812.1 AL138831.1 AL138831.2 AL138885.2
AL138895.1 AL138899.1 AL138918.1 AL138962.1 AL138963.1 AL138963.4 AL138966.2 AL138995.1 AL139035.1 AL139099.1 AL139099.2 AL139099.4 AL139120.1 AL139123.1 AL139142.1 AL139193.1 AL139246.1 AL139246.4 AL139246.5 AL139286.2 AL139287.1 AL139288.1 AL139317.3 AL139383.1 AL139384.2
AL139393.2 AL139412.1 AL139420.2 AL139424.1 AL139807.1 AL157359.1 AL157371.1 AL157373.2 AL157378.1 AL157392.3 AL157392.4 AL157400.5 AL157414.2 AL157762.1 AL157813.1 AL157832.2 AL157871.2 AL157871.6 AL157888.1 AL157904.1 AL157932.1 AL158055.1 AL158071.4 AL158147.1 AL158151.3
AL158152.2 AL158166.1 AL158207.2 AL158211.1 AL158211.2 AL158211.3 AL158211.4 AL158817.1 AL158832.1 AL158835.2 AL158847.1 AL159153.1 AL160006.1 AL160286.3 AL160290.1 AL160291.1 AL160313.1 AL160408.2 AL160411.1 AL161421.1 AL161645.1 AL161668.1 AL161669.1 AL161669.3 AL161729.1
AL161729.2 AL161729.4 AL161756.1 AL161772.1 AL161785.3 AL161937.1 AL161938.1 AL162151.1 AL162171.1 AL162231.2 AL162253.1 AL162258.2 AL162274.1 AL162274.2 AL162311.1 AL162311.3 AL162385.2 AL162386.2 AL162391.1 AL162400.1 AL162412.1 AL162424.1 AL162426.1 AL162431.1 AL162497.1
AL162591.2 AL162632.3 AL162713.1 AL162724.1 AL162727.1 AL163953.1 AL163974.1 AL353052.2 AL353152.1 AL353593.1 AL353622.2 AL353708.1 AL353708.3 AL353732.1 AL353771.1 AL353801.1 AL353801.2 AL353801.3 AL353803.2 AL353803.4 AL353803.5 AL353804.2 AL354707.1 AL354726.1 AL354811.1
AL354813.1 AL354824.1 AL354836.1 AL354861.3 AL354892.1 AL354892.2 AL354919.2 AL354956.1 AL354984.2 AL355001.2 AL355075.3 AL355075.4 AL355076.2 AL355297.2 AL355297.3 AL355303.1 AL355306.2 AL355310.3 AL355312.2 AL355314.1 AL355336.1 AL355472.2 AL355482.1 AL355482.2 AL355483.1
AL355483.2 AL355490.2 AL355607.1 AL355803.1 AL355810.1 AL355816.2 AL355994.3 AL356017.1 AL356019.1 AL356055.1 AL356309.1 AL356309.2 AL356310.1 AL356414.1 AL356441.1 AL356481.3 AL356488.2 AL356489.1 AL356652.1 AL356740.1 AL356740.3 AL356756.1 AL356859.1 AL356966.1 AL357033.1
AL357033.3 AL357054.3 AL357054.4 AL357078.1 AL357093.1 AL357127.1 AL357140.2 AL357314.1 AL357558.1 AL357673.2 AL357873.1 AL357874.2 AL357936.1 AL358072.1 AL358115.1 AL358394.1 AL358472.3 AL358472.4 AL358473.1 AL358779.1 AL358781.1 AL358790.1 AL358933.1 AL358937.1 AL359081.1
AL359091.5 AL359182.1 AL359232.1 AL359237.1 AL359258.2 AL359317.1 AL359397.1 AL359532.1 AL359551.1 AL359636.1 AL359649.1 AL359710.1 AL359711.2 AL359752.1 AL359764.1 AL359851.1 AL359878.1 AL359881.3 AL359915.1 AL359921.2 AL359979.1 AL360012.1 AL360157.1 AL360181.1 AL360181.2
AL360181.4 AL360182.2 AL360268.1 AL360270.3 AL365181.1 AL365255.1 AL365258.1 AL365273.1 AL365295.1 AL365330.1 AL365356.3 AL365436.2 AL389889.1 AL390066.1 AL390195.1 AL390294.1 AL390719.2 AL390728.5 AL390760.1 AL390778.2 AL390816.1 AL390816.2 AL390856.1 AL390860.1 AL390866.1
AL391069.3 AL391095.1 AL391262.1 AL391335.1 AL391421.1 AL391497.1 AL391704.1 AL391834.1 AL391834.2 AL391863.2 AL391869.1 AL392046.1 AL392086.1 AL392172.1 AL442067.1 AL442067.2 AL442125.1 AL442125.2 AL442128.2 AL442638.1 AL445123.1 AL445183.1 AL445222.1 AL445223.1 AL445237.1
AL445248.1 AL445288.1 AL445490.1 AL445645.1 AL445685.1 AL445933.2 AL449266.1 AL449423.1 AL450263.1 AL450306.1 AL450344.1 AL450344.3 AL450345.1 AL450426.1 AL450468.1 AL450468.2 AL450990.1 AL450992.1 AL451007.2 AL451049.1 AL451067.1 AL451069.2 AL451085.1 AL499627.2 AL500522.1
AL512288.1 AL512380.2 AL512408.1 AL512444.1 AL512488.1 AL512506.1 AL512598.1 AL512604.3 AL512625.2 AL512662.1 AL512770.1 AL513122.2 AL513190.1 AL513211.1 AL513218.1 AL513314.1 AL513320.1 AL513324.1 AL513327.1 AL513523.4 AL583722.1 AL583722.2 AL583722.3 AL583839.1 AL583852.1
AL589739.1 AL589765.4 AL589765.5 AL589843.1 AL589923.1 AL590093.1 AL590133.1 AL590235.1 AL590302.2 AL590385.1 AL590438.1 AL590560.2 AL590666.1 AL590666.3 AL590705.1 AL590714.1 AL590787.1 AL590822.1 AL590822.2 AL590867.1 AL591167.1 AL591212.1 AL591623.1 AL591643.1 AL591721.1
AL591770.1 AL591845.1 AL591848.3 AL591895.1 AL592071.1 AL592114.3 AL592166.1 AL592211.1 AL592295.4 AL592301.1 AL592402.1 AL592424.1 AL592430.1 AL592430.2 AL592435.2 AL592464.1 AL592464.2 AL592494.2 AL596087.3 AL596094.1 AL596202.1 AL596244.1 AL596247.1 AL596442.2 AL603756.1
AL603839.1 AL604028.1 AL606534.1 AL606537.1 AL606970.1 AL606970.2 AL611929.1 AL627171.1 AL627230.4 AL645465.1 AL645608.1 AL645608.2 AL645608.4 AL645608.5 AL645608.7 AL645608.8 AL645924.1 AL645939.4 AL645941.1 AL645941.3 AL662797.1 AL662844.3 AL662844.4 AL663074.1 AL669970.2
AL669970.3 AL672277.1 AL683807.2 AL691403.2 AL691432.2 AL691459.1 AL713866.1 AL713965.1 AL731577.2 AL732292.2 AL732314.4 AL732314.6 AL732437.1 AL772155.1 AL772202.1 AL807752.2 AL807752.3 AL807757.2 AL844908.1 AL844908.2 AL928654.2 AL928921.1 ALAD ALAS1 ALAS2
ALCAM ALDH16A1 ALDH18A1 ALDH1A1 ALDH1A2 ALDH1A3 ALDH1A3-AS1 ALDH1B1 ALDH1L1 ALDH1L1-AS1 ALDH1L1-AS2 ALDH1L2 ALDH2 ALDH3A1 ALDH3A2 ALDH3B1 ALDH3B2 ALDH4A1 ALDH5A1 ALDH6A1 ALDH7A1 ALDH9A1 ALDOA ALDOC ALG1
ALG10 ALG10B ALG11 ALG12 ALG13 ALG14 ALG1L10P ALG1L1P ALG1L2 ALG1L9P ALG2 ALG3 ALG5 ALG6 ALG8 ALG9 ALK ALKAL1 ALKAL2 ALKBH1 ALKBH2 ALKBH3 ALKBH4 ALKBH5 ALKBH6
ALKBH7 ALKBH8 ALLC ALMS1 ALMS1P1 ALOX12 ALOX12B ALOX12P2 ALOX15 ALOX15P2 ALOX5 ALOX5AP ALOXE3 ALPK1 ALPK2 ALPK2-AS1 ALPK3 ALPL ALPP ALS2 ALS2CL ALX1 ALX4 ALYREF AMACR
AMANZI AMBP AMBRA1 AMD1 AMDHD1 AMDHD2 AMER1 AMER2 AMER3 AMFR AMH AMHR2 AMIGO1 AMIGO2 AMIGO3 AMMECR1 AMMECR1L AMN AMN1 AMN1-AS1 AMOT AMOTL1 AMOTL2 AMPD1 AMPD2
AMPD3 AMPH AMT AMZ1 AMZ2 AMZ2P1 ANAPC1 ANAPC10 ANAPC11 ANAPC13 ANAPC15 ANAPC16 ANAPC2 ANAPC4 ANAPC5 ANAPC7 ANG ANGEL1 ANGEL2 ANGPT1 ANGPT2 ANGPT4 ANGPTL2 ANGPTL4 ANGPTL6
ANGPTL7 ANGPTL8 ANHX ANK1 ANK2 ANK3 ANKAR ANKDD1A ANKDD1B ANKEF1 ANKFN1 ANKFY1 ANKH ANKHD1 ANKHD1-DT ANKHD1-EIF4EBP3 ANKIB1 ANKK1 ANKLE1 ANKLE2 ANKMY1 ANKMY2 ANKRA2 ANKRD10 ANKRD11
ANKRD11-AS2 ANKRD12 ANKRD13A ANKRD13B ANKRD13C ANKRD13C-DT ANKRD13D ANKRD16 ANKRD17 ANKRD17-DT ANKRD18B ANKRD19P ANKRD2 ANKRD20A11P ANKRD20A18P ANKRD20A3P ANKRD20A5P ANKRD20A8P ANKRD22 ANKRD23 ANKRD24 ANKRD26 ANKRD26P3 ANKRD27 ANKRD28
ANKRD29 ANKRD30A ANKRD30B ANKRD30BL ANKRD31 ANKRD33 ANKRD33B ANKRD33BP1 ANKRD34A ANKRD34B ANKRD34C-AS1 ANKRD35 ANKRD36 ANKRD36B ANKRD36BP2 ANKRD36C ANKRD37 ANKRD39 ANKRD40 ANKRD40CL ANKRD42 ANKRD42-DT ANKRD44 ANKRD44-AS1 ANKRD45
ANKRD46 ANKRD49 ANKRD50 ANKRD52 ANKRD53 ANKRD54 ANKRD55 ANKRD55-AS1 ANKRD6 ANKRD60 ANKRD63 ANKRD65 ANKRD7 ANKRD9 ANKS1A ANKS1B ANKS3 ANKS6 ANKUB1 ANKZF1 ANLN ANO1 ANO10 ANO2 ANO3
ANO4 ANO6 ANO7 ANO8 ANO9 ANOS1 ANP32A ANP32AP1 ANP32B ANP32BP1 ANP32E ANPEP ANTKMT ANTXR1 ANTXR2 ANTXRL ANXA1 ANXA11 ANXA2 ANXA2R ANXA2R-AS1 ANXA3 ANXA4 ANXA5 ANXA6
ANXA7 ANXA8 ANXA9 AOAH AOAH-IT1 AOC1 AOC2 AOC3 AOC4P AOPEP AOX1 AOX2P AP000282.1 AP000302.1 AP000317.1 AP000345.2 AP000347.2 AP000350.5 AP000350.6 AP000355.1 AP000356.1 AP000424.2 AP000547.3 AP000553.2 AP000640.1
AP000692.2 AP000697.1 AP000721.2 AP000753.1 AP000755.2 AP000757.2 AP000769.2 AP000777.1 AP000777.2 AP000781.1 AP000785.1 AP000786.1 AP000808.1 AP000821.1 AP000842.1 AP000864.1 AP000873.4 AP000879.1 AP000879.2 AP000892.1 AP000894.3 AP000894.4 AP000911.1 AP000915.2 AP000919.4
AP000936.1 AP000941.1 AP000943.1 AP000944.1 AP001005.3 AP001007.2 AP001025.1 AP001046.1 AP001062.1 AP001062.2 AP001062.3 AP001065.2 AP001094.1 AP001094.2 AP001099.1 AP001107.2 AP001107.3 AP001107.4 AP001107.5 AP001107.6 AP001120.1 AP001160.2 AP001160.3 AP001172.2 AP001178.1
AP001180.2 AP001189.3 AP001189.4 AP001189.5 AP001198.2 AP001208.1 AP001266.2 AP001267.1 AP001267.2 AP001267.4 AP001269.4 AP001330.4 AP001363.1 AP001363.2 AP001372.1 AP001412.1 AP001429.1 AP001432.1 AP001434.1 AP001437.1 AP001453.1 AP001458.1 AP001469.2 AP001469.3 AP001476.1
AP001476.2 AP001476.3 AP001496.1 AP001496.2 AP001615.1 AP001619.1 AP001625.2 AP001893.3 AP001922.3 AP001970.1 AP001972.2 AP001972.4 AP002340.1 AP002358.1 AP002360.2 AP002433.1 AP002478.2 AP002505.1 AP002761.2 AP002761.4 AP002770.1 AP002807.1 AP002815.1 AP002892.2 AP002893.1
AP003064.2 AP003068.1 AP003068.3 AP003071.1 AP003071.3 AP003071.4 AP003119.1 AP003119.3 AP003170.4 AP003174.1 AP003306.2 AP003354.2 AP003396.3 AP003419.2 AP003419.3 AP003472.2 AP003476.1 AP003550.1 AP003555.1 AP003555.2 AP003559.1 AP003680.1 AP003717.1 AP003900.1 AP004550.1
AP004609.1 AP004609.3 AP005121.1 AP005131.1 AP005131.2 AP005131.3 AP005137.1 AP005137.2 AP005262.2 AP005264.1 AP005264.3 AP005264.4 AP005273.1 AP005328.1 AP005329.3 AP005432.2 AP005482.2 AP005899.1 AP005901.2 AP006287.2 AP006333.1 AP006333.2 AP006621.1 AP006621.2 AP006621.4
AP006623.1 AP007216.1 AP1AR AP1B1 AP1G1 AP1G2 AP1G2-AS1 AP1M1 AP1M2 AP1S1 AP1S2 AP1S3 AP2A1 AP2A2 AP2B1 AP2B1P1 AP2M1 AP2S1 AP3B1 AP3B2 AP3D1 AP3M1 AP3M2 AP3S1 AP3S1P1
AP3S2 AP4B1 AP4E1 AP4M1 AP4S1 AP5B1 AP5M1 AP5S1 AP5Z1 APAF1 APBA1 APBA2 APBA3 APBB1 APBB1IP APBB2 APBB3 APC APC2 APCDD1 APCDD1L APCDD1L-DT APEH APEX1 APEX2
APH1A APH1B API5 APIP APLF APLN APLNR APLP1 APLP2 APMAP APOB APOBEC2 APOBEC3A APOBEC3B APOBEC3C APOBEC3D APOBEC3F APOBEC3G APOBEC3H APOBEC4 APOBR APOC1 APOC1P1 APOC2 APOC3
APOC4 APOE APOL1 APOL2 APOL3 APOL4 APOL6 APOLD1 APOLTP APOM APOO APOOL APP APP-DT APPBP2 APPL1 APPL2 APRG1 APRT APTR APTX AQP1 AQP10 AQP11 AQP12B
AQP3 AQP4 AQP4-AS1 AQP5 AQP6 AQP7 AQP8 AQP9 AQR AR ARAF ARAP1 ARAP1-AS2 ARAP2 ARAP2-AS1 ARAP3 ARB2A ARC ARCN1 AREG AREL1 ARF1 ARF3 ARF4 ARF5
ARF6 ARFGAP1 ARFGAP2 ARFGAP3 ARFGEF1 ARFGEF1-DT ARFGEF2 ARFGEF3 ARFIP1 ARFIP2 ARFRP1 ARG1 ARG2 ARGLU1 ARHGAP1 ARHGAP10 ARHGAP11A ARHGAP11B-DT ARHGAP12 ARHGAP15 ARHGAP17 ARHGAP18 ARHGAP19 ARHGAP19-SLIT1 ARHGAP20
ARHGAP21 ARHGAP22 ARHGAP23 ARHGAP24 ARHGAP25 ARHGAP26 ARHGAP26-AS1 ARHGAP27 ARHGAP27P1-BPTFP1-KPNA2P3 ARHGAP28 ARHGAP29 ARHGAP29-AS1 ARHGAP30 ARHGAP31 ARHGAP31-AS1 ARHGAP32 ARHGAP33 ARHGAP35 ARHGAP36 ARHGAP39 ARHGAP4 ARHGAP40 ARHGAP42 ARHGAP44 ARHGAP44-AS1
ARHGAP45 ARHGAP5 ARHGAP6 ARHGAP8 ARHGAP9 ARHGDIA ARHGDIB ARHGDIG ARHGEF1 ARHGEF10 ARHGEF10L ARHGEF11 ARHGEF12 ARHGEF15 ARHGEF16 ARHGEF17 ARHGEF17-AS1 ARHGEF18 ARHGEF19 ARHGEF2 ARHGEF2-AS1 ARHGEF2-AS2 ARHGEF25 ARHGEF26 ARHGEF26-AS1
ARHGEF28 ARHGEF3 ARHGEF33 ARHGEF37 ARHGEF38 ARHGEF39 ARHGEF4 ARHGEF4-AS1 ARHGEF40 ARHGEF6 ARHGEF7 ARHGEF7-AS2 ARHGEF9 ARID1A ARID1B ARID2 ARID3A ARID3B ARID3C ARID4A ARID4B ARID5A ARID5B ARIH1 ARIH2
ARIH2OS ARK2C ARK2N ARL1 ARL10 ARL11 ARL13B ARL14EP ARL14EPL ARL15 ARL16 ARL17A ARL2 ARL2-SNX15 ARL2BP ARL2BPP10 ARL3 ARL4A ARL4C ARL4D ARL5A ARL5AP3 ARL5B ARL5C ARL6
ARL6IP1 ARL6IP4 ARL6IP5 ARL6IP6 ARL8A ARL8B ARL8BP1 ARL9 ARLN ARMC1 ARMC10 ARMC12 ARMC2 ARMC3 ARMC5 ARMC6 ARMC7 ARMC8 ARMC9 ARMCX1 ARMCX2 ARMCX3 ARMCX4 ARMCX5 ARMCX5-GPRASP2
ARMCX6 ARMH1 ARMH3 ARMH4 ARNT ARNT2 ARNT2-AS3 ARNT2-DT ARPC1A ARPC1AP1 ARPC1B ARPC2 ARPC3 ARPC4 ARPC4-TTLL3 ARPC5 ARPC5L ARPIN ARPIN-AP3S2 ARPP19 ARPP21 ARPP21-AS1 ARRB1 ARRB2 ARRDC1
ARRDC1-AS1 ARRDC2 ARRDC3 ARRDC3-AS1 ARRDC4 ARSA ARSB ARSD ARSG ARSI ARSJ ARSK ARSL ART3 ART4 ART5 ARTN ARV1 ARVCF ARX AS3MT ASAH1 ASAH2B ASAP1 ASAP2
ASAP3 ASB1 ASB10 ASB12 ASB13 ASB14 ASB16 ASB16-AS1 ASB18 ASB2 ASB5 ASB6 ASB7 ASB8 ASCC1 ASCC2 ASCC3 ASCL2 ASCL5 ASF1A ASF1B ASGR1 ASGR2 ASH1L ASH1L-AS1
ASH2L ASH2LP3 ASIC1 ASIC2 ASIC3 ASIC4 ASL ASNS ASNSD1 ASPA ASPDH ASPG ASPH ASPHD1 ASPHD2 ASPM ASPN ASPNAT ASPRV1 ASPSCR1 ASRGL1 ASS1 ASS1P1 ASS1P7 ASTE1
ASTILCS ASTL ASTN1 ASTN2 ASXL1 ASXL2 ASXL3 ASZ1 ATAD1 ATAD2 ATAD2B ATAD3A ATAD3B ATAD3C ATAD5 ATAT1 ATCAY ATE1 ATF1 ATF2 ATF3 ATF4 ATF5 ATF6 ATF6-DT
ATF6B ATF7 ATF7-NPFF ATF7IP ATF7IP2 ATG10 ATG101 ATG12 ATG13 ATG14 ATG16L1 ATG16L2 ATG2A ATG2B ATG3 ATG4A ATG4B ATG4C ATG4D ATG5 ATG7 ATG9A ATG9B ATIC ATL1
ATL2 ATL3 ATM ATMIN ATMINP1 ATN1 ATOH8 ATOSA ATOSB ATOX1 ATP10A ATP10D ATP11A ATP11A-AS1 ATP11B ATP11C ATP12A ATP13A1 ATP13A2 ATP13A3 ATP13A4 ATP13A5 ATP1A1 ATP1A1-AS1 ATP1A2
ATP1A3 ATP1B1 ATP1B2 ATP1B3 ATP23 ATP2A1 ATP2A1-AS1 ATP2A2 ATP2A3 ATP2B1 ATP2B1-AS1 ATP2B2 ATP2B2-IT1 ATP2B3 ATP2B4 ATP2C1 ATP2C2 ATP4A ATP4B ATP5F1A ATP5F1B ATP5F1C ATP5F1D ATP5F1E ATP5IF1
ATP5MC1 ATP5MC2 ATP5MC3 ATP5ME ATP5MF ATP5MF-PTCD1 ATP5MG ATP5MGL ATP5MGP7 ATP5MJ ATP5MK ATP5PB ATP5PBP1 ATP5PD ATP5PDP1 ATP5PF ATP5PFP2 ATP5PO ATP6AP1 ATP6AP1-DT ATP6AP2 ATP6V0A1 ATP6V0A2 ATP6V0A4 ATP6V0B
ATP6V0C ATP6V0CP3 ATP6V0D1 ATP6V0D1-DT ATP6V0D2 ATP6V0E1 ATP6V0E1P1 ATP6V0E2 ATP6V0E2-AS1 ATP6V1A ATP6V1B1-AS1 ATP6V1B2 ATP6V1C1 ATP6V1C2 ATP6V1D ATP6V1E1 ATP6V1E2 ATP6V1F ATP6V1FP2 ATP6V1G1 ATP6V1G1P2 ATP6V1G1P5 ATP6V1G2 ATP6V1G2-DDX39B ATP6V1G3
ATP6V1H ATP7A ATP7B ATP8A1 ATP8A2 ATP8B1 ATP8B1-AS1 ATP8B2 ATP8B3 ATP8B4 ATP8B5P ATP9A ATP9B ATPAF1 ATPAF2 ATPSCKMT ATR ATRAID ATRN ATRNL1 ATRX ATXN1 ATXN10 ATXN1L ATXN2
ATXN2-AS ATXN2L ATXN3 ATXN7 ATXN7L1 ATXN7L2 ATXN7L3 ATXN7L3-AS1 ATXN7L3B ATXN7L3P1 ATXN8OS AUH AUNIP AUP1 AURKA AURKAIP1 AURKB AURKC AUTS2 AVEN AVIL AVL9 AVP AVPI1 AVPR1A
AVPR1B AVPR1B-DT AVPR2 AWAT2 AXDND1 AXIN1 AXIN2 AXL AZGP1P2 AZI2 AZIN1 AZIN2 AZU1 B2M B3GALNT1 B3GALNT2 B3GALT2 B3GALT4 B3GALT5 B3GALT5-AS1 B3GALT6 B3GALT9 B3GAT1 B3GAT1-DT B3GAT2
B3GAT3 B3GLCT B3GNT2 B3GNT3 B3GNT4 B3GNT5 B3GNT7 B3GNT8 B3GNT9 B4GALNT1 B4GALNT3 B4GALNT4 B4GALT1 B4GALT1-AS1 B4GALT2 B4GALT3 B4GALT4 B4GALT5 B4GALT6 B4GALT7 B4GAT1 B4GAT1-DT B9D1 B9D2 BAALC
BABAM1 BABAM2 BACC1 BACE1 BACE2 BACH2 BAD BAG1 BAG2 BAG3 BAG4 BAG5 BAG6 BAHCC1 BAHD1 BAIAP2 BAIAP2-DT BAIAP2L1 BAIAP2L2 BAIAP3 BAK1 BAMBI BANCR BANF1 BANF2
BANK1 BANP BAP1 BARD1 BARHL1 BARHL2 BARX1 BARX1-DT BARX2 BASP1 BASP1-AS1 BATF BATF2 BATF3 BAX BAZ1A BAZ1A-AS1 BAZ1B BAZ2A BAZ2B BAZ2B-AS1 BBC3 BBIP1 BBLN BBLNP1
BBOF1 BBS1 BBS10 BBS12 BBS2 BBS4 BBS5 BBS7 BBS7-DT BBS9 BBX BCAM BCAN BCAN-AS2 BCAP29 BCAP31 BCAR1 BCAR1P1 BCAR3 BCAR4 BCAS1 BCAS2 BCAS3 BCAS4 BCAT1
BCAT2 BCCIP BCDIN3D BCDIN3D-AS1 BCHE BCKDHA BCKDHB BCKDK BCL10 BCL11A BCL11B BCL2 BCL2A1 BCL2L1 BCL2L1-AS1 BCL2L10 BCL2L11 BCL2L12 BCL2L13 BCL2L2 BCL2L2-PABPN1 BCL3 BCL6 BCL6B BCL7A
BCL7B BCL7C BCL9 BCL9L BCLAF1 BCLAF3 BCO1 BCO2 BCOR BCORL1 BCR BCRP2 BCRP3 BCRP8 BCS1L BDH1 BDH2 BDKRB1 BDKRB2 BDNF BDNF-AS BDP1 BEAN1 BEAN1-AS1 BECN1
BECN2 BEGAIN BEND2 BEND3 BEND3P2 BEND4 BEND5 BEND6 BEND7 BEST1 BEST2 BEST3 BET1 BET1L BEX1 BEX2 BEX3 BEX4 BEX5 BFAR BFSP1 BFSP2 BGLAP BGN BHLHA15
BHLHA9 BHLHE22 BHLHE22-AS1 BHLHE23 BHLHE40 BHLHE40-AS1 BHLHE41 BHMT BHMT2 BICC1 BICD1 BICD1-AS1 BICD2 BICDL1 BICDL2 BICRA BICRA-AS2 BICRAL BID BIK BIN1 BIN2 BIN3 BIRC2 BIRC3
BIRC5 BIRC6 BIRC7 BISPR BIVM BKGD BLACAT1 BLACE BLCAP BLK BLM BLMH BLNK BLOC1S1 BLOC1S2 BLOC1S3 BLOC1S4 BLOC1S5 BLOC1S5-TXNDC5 BLOC1S6 BLTP1 BLTP2 BLTP3A BLTP3B BLTP3B-DT
BLVRA BLVRB BLZF1 BMAL1 BMAL2 BMERB1 BMF BMI1 BMP1 BMP2 BMP2K BMP2K-DT BMP3 BMP4 BMP6 BMP7 BMP8A BMP8B BMPER BMPR1A BMPR1AP1 BMPR1B BMPR2 BMS1 BMS1P1
BMS1P4 BMS1P4-AGAP5 BMX BNC1 BNC2 BNC2-AS1 BNIP1 BNIP2 BNIP3 BNIP3L BNIP3P1 BNIP3P11 BNIP3P39 BNIP3P40 BNIP3P8 BNIP5 BNIPL BOC BOD1 BOD1L1 BOD1L2 BOK BOLA1 BOLA2B BOLA2P2
BOLA2P3 BOLA3 BOLA3-DT BOLL BOP1 BORA BORCS5 BORCS7 BORCS8 BPGM BPHL BPI BPIFB1 BPIFB2 BPIFB4 BPIFB6 BPIFB9P BPNT1 BPNT2 BPTF BRAF BRAFP1 BRAP BRAT1 BRCA1
BRCA2 BRCC3 BRD1 BRD10 BRD2 BRD3 BRD3OS BRD4 BRD7 BRD7P1 BRD7P2 BRD7P5 BRD8 BRD9 BRD9P1 BRDT BRF1 BRF2 BRI3 BRI3BP BRI3BPP1 BRI3P2 BRICD5 BRINP1 BRINP2
BRINP3 BRINP3-DT BRIP1 BRIX1 BRK1 BRME1 BRMS1 BRMS1L BROX BRPF1 BRPF3 BRSK1 BRSK2 BRWD1 BRWD1P3 BRWD3 BSCL2 BSDC1 BSG BSN BSN-DT BSPRY BST1 BST2 BSX
BTAF1 BTBD1 BTBD10 BTBD16 BTBD17 BTBD19 BTBD2 BTBD3 BTBD3-AS1 BTBD6 BTBD7 BTBD7P2 BTBD8 BTBD9 BTD BTF3 BTF3L4 BTG1 BTG2 BTG2-DT BTG3 BTG3-AS1 BTG4 BTK BTLA
BTN1A1 BTN2A1 BTN2A2 BTN2A3P BTN3A1 BTN3A2 BTN3A3 BTNL12P BTNL8 BTNL9 BTRC BUB1 BUB1B BUB3 BUD13 BUD13-DT BUD23 BUD31 BX005266.1 BX072579.1 BX072579.2 BX119904.2 BX255925.1 BX284656.1 BX284656.2
BX284668.6 BX322234.2 BX322557.1 BX323046.1 BX470209.2 BX539320.1 BX890604.1 BX927359.1 BYSL BZW1 BZW1-AS1 BZW2 C10orf105 C10orf143 C10orf53 C10orf55 C10orf62 C10orf67 C10orf67-AS1 C10orf88 C10orf88B C10orf90 C10orf95 C10orf95-AS1 C11orf16
C11orf21 C11orf24 C11orf42 C11orf52 C11orf58 C11orf65 C11orf68 C11orf71 C11orf87 C11orf91 C11orf96 C11orf97 C11orf98 C11orf98P3 C12orf42 C12orf43 C12orf56 C12orf57 C12orf60 C12orf74 C12orf75 C12orf75-AS1 C12orf76 C13orf46 C14orf119
C14orf132 C14orf180 C14orf39 C14orf93 C15orf40 C15orf61 C15orf62 C16orf46 C16orf54 C16orf82 C16orf86 C16orf89 C16orf90 C16orf95 C16orf95-DT C17orf100 C17orf107 C17orf113 C17orf114 C17orf58 C17orf67 C17orf75 C18orf15 C18orf32 C18orf54
C18orf63 C19orf12 C19orf25 C19orf33 C19orf38 C19orf44 C19orf47 C19orf48P C19orf53 C19orf67 C19orf73 C19orf81 C19orf84 C1D C1GALT1 C1GALT1C1 C1GALT1C1L C1GALT1P3 C1orf105 C1orf116 C1orf122 C1orf141 C1orf146 C1orf159 C1orf162
C1orf167 C1orf167-AS1 C1orf174 C1orf198 C1orf21 C1orf21-DT C1orf210 C1orf216 C1orf220 C1orf226 C1orf35 C1orf50 C1orf50-AS1 C1orf52 C1orf53 C1orf54 C1orf56 C1orf74 C1orf87 C1orf94 C1QA C1QB C1QBP C1QL1 C1QL1P1
C1QL2 C1QL3 C1QL4 C1QTNF1 C1QTNF1-AS1 C1QTNF12 C1QTNF2 C1QTNF3 C1QTNF4 C1QTNF5 C1QTNF6 C1QTNF7-AS1 C1QTNF8 C1QTNF9B C1R C1RL C1RL-AS1 C1S C2 C2-AS1 C20orf144 C20orf203 C20orf204 C20orf96 C21orf58
C21orf91 C22orf15 C22orf23 C22orf39 C22orf42 C22orf46P C2CD2 C2CD2L C2CD3 C2CD4A C2CD4B C2CD4C C2CD5 C2orf15 C2orf42 C2orf48 C2orf68 C2orf69 C2orf69P1 C2orf69P4 C2orf72 C2orf76 C2orf80 C2orf92 C3
C3AR1 C3orf18 C3orf38 C3orf52 C3orf62 C3orf70 C3orf80 C3orf85 C3orf86P C3P1 C4BPA C4orf33 C4orf36 C4orf46 C4orf50 C5AR1 C5AR2 C5orf15 C5orf22 C5orf24 C5orf34 C5orf52 C5orf58 C5orf63 C6orf120
C6orf132 C6orf136 C6orf141 C6orf15 C6orf47 C6orf52 C6orf58 C6orf62 C6orf89 C7orf25 C7orf57 C8G C8orf17 C8orf33 C8orf34 C8orf34-AS1 C8orf44 C8orf48 C8orf58 C8orf74 C8orf76 C8orf82 C8orf88 C8orf90 C9
C9orf152 C9orf153 C9orf163 C9orf40 C9orf43 C9orf47 C9orf50 C9orf72 C9orf78 C9orf85 CA1 CA10 CA11 CA12 CA13 CA14 CA15P1 CA2 CA3 CA4 CA5A CA5B CA5BP1 CA6 CA7
CA8 CA9 CAAP1 CAB39 CAB39L CAB39P1 CABCOCO1 CABIN1 CABLES1 CABLES2 CABP1 CABP1-DT CABP2 CABP4 CABP7 CABP7-DT CABYR CACFD1 CACHD1 CACNA1A CACNA1B CACNA1B-AS2 CACNA1D CACNA1E CACNA1F
CACNA1G CACNA1G-AS1 CACNA1H CACNA1I CACNA1S CACNA2D1 CACNA2D2 CACNA2D3 CACNA2D4 CACNB1 CACNB2 CACNB3 CACNB4 CACNG1 CACNG2 CACNG4 CACNG5 CACNG6 CACNG7 CACNG8 CACTIN CACTIN-AS1 CACUL1 CACYBP CACYBPP3
CAD CADM1 CADM2 CADM3 CADM4 CADPS CADPS2 CAGE1 CALB1 CALB2 CALCA CALCB CALCOCO1 CALCOCO2 CALCR CALCRL CALD1 CALHM2 CALHM3 CALHM5 CALHM6 CALM1 CALM1P1 CALM2 CALM3
CALML4 CALML6 CALN1 CALR CALR3 CALU CALY CAMK1 CAMK1D CAMK1G CAMK2A CAMK2B CAMK2D CAMK2G CAMK2N1 CAMK2N2 CAMK4 CAMKK1 CAMKK2 CAMKMT CAMKV CAMLG CAMP CAMSAP1 CAMSAP2
CAMSAP3 CAMTA1 CAMTA1-AS3 CAMTA2 CAND1 CAND2 CANT1 CANX CAP1 CAP1P2 CAP2 CAP2P1 CAPG CAPN1 CAPN1-AS1 CAPN10 CAPN10-DT CAPN11 CAPN12 CAPN13 CAPN14 CAPN15 CAPN2 CAPN3 CAPN5
CAPN7 CAPN8 CAPN9 CAPN9-AS1 CAPNS1 CAPRIN1 CAPRIN2 CAPS CAPS2 CAPZA1 CAPZA2 CAPZB CARD10 CARD11 CARD11-AS1 CARD14 CARD16 CARD19 CARD6 CARD8 CARD8-AS1 CARD9 CARF CARHSP1 CARHSP1-DT
CARM1 CARMIL1 CARMIL2 CARMIL2P1 CARMIL3 CARNMT1 CARNS1 CARS1 CARS2 CARTPT CASC11 CASC2 CASC20 CASC3 CASC9 CASD1 CASK CASKIN1 CASKIN2 CASP1 CASP10 CASP2 CASP3 CASP4 CASP4LP
CASP5 CASP6 CASP7 CASP8 CASP8AP2 CASP9 CASQ2 CASR CASS4 CAST CASTOR1 CASTOR2 CASTOR3P CASZ1 CAT CATIP-AS1 CATSPER1 CATSPER2 CATSPER2P1 CATSPER2P2 CATSPER4 CATSPERB CATSPERD CATSPERE CATSPERG
CATSPERQ CATSPERT CAV1 CAV2 CAV2-DT CAV3 CAVIN3 CBARP CBFA2T2 CBFA2T3 CBFB CBL CBLB CBLL1 CBLL1-AS1 CBLN1 CBLN2 CBLN3 CBR1 CBR3-AS1 CBR4 CBX1 CBX2 CBX3 CBX3P10
CBX3P2 CBX4 CBX5 CBX6 CBX7 CBX8 CBY1 CC2D1A CC2D1B CC2D2A CC2D2B CCAR1 CCAR2 CCAT2 CCBE1 CCDC102A CCDC102B CCDC106 CCDC107 CCDC110 CCDC112 CCDC116 CCDC117 CCDC12 CCDC120
CCDC121 CCDC122 CCDC124 CCDC125 CCDC126 CCDC127 CCDC13 CCDC13-AS1 CCDC13-AS2 CCDC134 CCDC136 CCDC137 CCDC137P1 CCDC137P2 CCDC138 CCDC14 CCDC142 CCDC144A CCDC144CP CCDC144NL CCDC146 CCDC148 CCDC149 CCDC15 CCDC150
CCDC152 CCDC154 CCDC157 CCDC159 CCDC160 CCDC162P CCDC163 CCDC166 CCDC167 CCDC169 CCDC169-SOHLH2 CCDC17 CCDC170 CCDC171 CCDC172 CCDC174 CCDC177 CCDC178 CCDC18 CCDC180 CCDC181 CCDC183 CCDC183-AS1 CCDC184 CCDC186
CCDC187 CCDC188 CCDC191 CCDC192 CCDC194 CCDC197 CCDC22 CCDC24 CCDC25 CCDC27 CCDC28A CCDC28A-AS1 CCDC28B CCDC3 CCDC30 CCDC32 CCDC33 CCDC33-AS1 CCDC34 CCDC38 CCDC39-AS1 CCDC40 CCDC42 CCDC43 CCDC47
CCDC50 CCDC51 CCDC57 CCDC59 CCDC6 CCDC60 CCDC61 CCDC62 CCDC63 CCDC66 CCDC68 CCDC69 CCDC7 CCDC71 CCDC71L CCDC73 CCDC74A CCDC74B CCDC74BP1 CCDC77 CCDC78 CCDC8 CCDC80 CCDC81 CCDC82
CCDC83 CCDC85A CCDC85B CCDC85C CCDC86 CCDC86P2 CCDC87 CCDC88A CCDC88B CCDC88C CCDC88C-DT CCDC9 CCDC90B CCDC91 CCDC92 CCDC92B CCDC93 CCDC97 CCDC9B CCER1 CCER2 CCHCR1 CCIN CCK CCKBR
CCL1 CCL17 CCL2 CCL21 CCL22 CCL23 CCL24 CCL25 CCL3 CCL3-AS1 CCL3L3 CCL4 CCL4L2 CCL5 CCL8 CCM2 CCM2L CCN1 CCN2 CCN3 CCN5 CCN6 CCNA1 CCNA2 CCNB1
CCNB1IP1 CCNB2 CCNB3 CCNC CCND1 CCND2 CCND2-AS1 CCND3 CCND3P1 CCNDBP1 CCNE1 CCNE2 CCNF CCNG1 CCNG2 CCNH CCNI CCNI2 CCNJ CCNJL CCNK CCNL1 CCNL2 CCNO CCNO-DT
CCNP CCNQ CCNT1 CCNT2 CCNY CCNYL1 CCNYL2 CCNYL6 CCNYL7 CCP110 CCPG1 CCR1 CCR10 CCR2 CCR3 CCR4 CCR5 CCR5AS CCR6 CCR7 CCR9 CCRL2 CCS CCSAP CCSER1
CCSER2 CCT2 CCT3 CCT4 CCT5 CCT6A CCT6B CCT6P1 CCT6P2 CCT6P3 CCT7 CCT8 CCT8L1P CCT8P1 CCZ1 CCZ1B CCZ1P1 CD101 CD101-AS1 CD109 CD109-AS1 CD14 CD151 CD160 CD163
CD163L1 CD164 CD164L2 CD177 CD180 CD19 CD1C CD1D CD1E CD2 CD200 CD200R1 CD209 CD22 CD226 CD24 CD244 CD247 CD248 CD27 CD27-AS1 CD274 CD276 CD28 CD2AP
CD2BP2 CD300A CD300C CD300E CD300LB CD300LD CD300LF CD300LG CD302 CD320 CD33 CD34 CD36 CD37 CD38 CD3D CD3G CD4 CD40 CD44 CD44-DT CD46 CD46P1 CD47 CD48
CD5 CD52 CD53 CD55 CD58 CD59 CD6 CD63 CD63-AS1 CD68 CD69 CD7 CD70 CD72 CD74 CD79A CD79B CD80 CD81 CD81-AS1 CD82 CD82-AS1 CD83 CD83P1 CD84
CD86 CD8A CD8B CD9 CD93 CD96 CD99 CD99L2 CD99P1 CDA CDADC1 CDAN1 CDC123 CDC14A CDC14B CDC16 CDC20 CDC20-DT CDC20B CDC20P1 CDC23 CDC25A CDC25B CDC25C CDC26
CDC27 CDC34 CDC37 CDC37L1 CDC37L1-DT CDC40 CDC42 CDC42BPA CDC42BPB CDC42BPG CDC42EP1 CDC42EP2 CDC42EP3 CDC42EP4 CDC42EP5 CDC42SE1 CDC42SE2 CDC45 CDC50A CDC50B CDC5L CDC6 CDC7 CDC73 CDCA2
CDCA3 CDCA4 CDCA5 CDCA7 CDCA7L CDCA7P1 CDCA7P2 CDCA8 CDCP1 CDCP2 CDH1 CDH10 CDH11 CDH12 CDH13 CDH13-AS2 CDH15 CDH16 CDH17 CDH18 CDH18-AS1 CDH2 CDH2-AS1 CDH20 CDH22
CDH23 CDH23-AS1 CDH24 CDH26 CDH3 CDH3-AS1 CDH4 CDH4-AS2 CDH5 CDH6 CDH7 CDH8 CDHR1 CDHR2 CDHR3 CDHR4 CDHR5 CDIN1 CDIP1 CDIPT CDIPTOSP CDK1 CDK10 CDK11A CDK11B
CDK12 CDK13 CDK14 CDK16 CDK17 CDK18 CDK19 CDK2 CDK20 CDK2AP1 CDK2AP2 CDK3 CDK4 CDK5 CDK5R1 CDK5R2 CDK5RAP1 CDK5RAP2 CDK5RAP3 CDK6 CDK6-AS1 CDK7 CDK8 CDK9 CDKAL1
CDKL1 CDKL2 CDKL3 CDKL4 CDKL5 CDKN1A CDKN1B CDKN1C CDKN2A CDKN2AIP CDKN2B CDKN2B-AS1 CDKN2C CDKN2D CDKN3 CDNF CDO1 CDON CDONP1 CDPF1 CDR2 CDR2-DT CDR2L CDRT15P3 CDRT4
CDS1 CDS2 CDSN CDT1 CDV3 CDX1 CDX2 CDYL CDYL-AS1 CDYL2 CEACAM1 CEACAM16 CEACAM16-AS1 CEACAM18 CEACAM19 CEACAM20 CEACAM21 CEACAM3 CEACAM4 CEACAM7 CEACAM8 CEBPA CEBPA-DT CEBPB CEBPB-AS1
CEBPE CEBPG CEBPZ CEBPZOS CECR2 CECR3 CEL CELA1 CELA3B CELF1 CELF2 CELF3 CELF4 CELF5 CELF6 CELP CELSR1 CELSR2 CELSR3 CEMIP CEMIP2 CEMP1 CENATAC CEND1 CENPA
CENPB CENPBD1P CENPC CENPCP1 CENPE CENPF CENPH CENPI CENPK CENPL CENPM CENPN CENPO CENPP CENPQ CENPS CENPS-CORT CENPT CENPU CENPV CENPVL3 CENPW CENPX CEP104 CEP112
CEP120 CEP126 CEP128 CEP131 CEP135 CEP15 CEP152 CEP162 CEP164 CEP170 CEP170B CEP19 CEP192 CEP20 CEP250 CEP290 CEP295 CEP295NL CEP350 CEP41 CEP43 CEP44 CEP55 CEP57 CEP57L1
CEP63 CEP68 CEP70 CEP72 CEP76 CEP78 CEP83 CEP83-DT CEP85 CEP85L CEP89 CEP95 CEP97 CEPT1 CERCAM CERK CERKL CEROX1 CERS1 CERS2 CERS3 CERS4 CERS5 CERS6 CERT1
CES1 CES2 CES3 CES4A CES5A CETN1 CETN2 CETN3 CETN3-AS1 CETP CFAP100 CFAP100-DT CFAP107 CFAP119 CFAP126 CFAP144 CFAP157 CFAP161 CFAP184 CFAP184-OT1 CFAP20 CFAP206 CFAP20DC CFAP210 CFAP221
CFAP251 CFAP263 CFAP276 CFAP298 CFAP298-TCP10L CFAP299 CFAP300 CFAP36 CFAP410 CFAP418 CFAP418-AS1 CFAP43 CFAP44 CFAP45 CFAP46 CFAP47 CFAP52 CFAP53 CFAP54 CFAP57 CFAP58 CFAP58-DT CFAP61 CFAP65 CFAP68
CFAP69 CFAP69P1 CFAP70 CFAP73 CFAP74 CFAP77 CFAP90 CFAP91 CFAP92 CFAP95 CFAP95-DT CFAP96 CFAP97 CFAP97D1 CFAP97D2 CFAP99 CFB CFD CFDP1 CFH CFL1 CFL1P1 CFL2 CFLAR CFLAR-AS1
CFP CFTR CGA CGAS CGB1 CGB2 CGB7 CGGBP1 CGN CGNL1 CGREF1 CGRRF1 CH25H CHAC1 CHAC2 CHAD CHADL CHAF1A CHAF1B CHAMP1 CHAT CHCHD1 CHCHD10 CHCHD2 CHCHD2P1
CHCHD2P11 CHCHD2P5 CHCHD3 CHCHD4 CHCHD5 CHCHD6 CHCHD7 CHCT1 CHD1 CHD1L CHD2 CHD3 CHD4 CHD5 CHD6 CHD7 CHD8 CHD9 CHD9NB CHDH CHEK1 CHEK2 CHEK2P2 CHERP CHFR
CHGA CHGB CHI3L1 CHI3L2 CHIC1 CHIC2 CHID1 CHILL1 CHIT1 CHKA CHKB CHKB-CPT1B CHKB-DT CHL1 CHLSN CHM CHML CHMP1A CHMP1AP1 CHMP1B CHMP1B2P CHMP2A CHMP2B CHMP3 CHMP3-AS1
CHMP4A CHMP4B CHMP4C CHMP5 CHMP6 CHMP7 CHN1 CHN2 CHODL CHORDC1 CHP1 CHP2 CHPF CHPF2 CHPT1 CHRAC1 CHRD CHRDL1 CHRDL2 CHRM1 CHRM1-AS1 CHRM2 CHRM3 CHRM3-AS1 CHRM3-AS2
CHRNA1 CHRNA10 CHRNA2 CHRNA3 CHRNA4 CHRNA5 CHRNA6 CHRNA7 CHRNA9 CHRNB1 CHRNB2 CHRNB4 CHRND CHRNE CHROMR CHST1 CHST10 CHST11 CHST12 CHST13 CHST14 CHST15 CHST2 CHST3 CHST5
CHST6 CHST7 CHST8 CHST9 CHSY1 CHSY3 CHTF18 CHTF8 CHTOP CHUK CHURC1 CHURC1-FNTB CIAO1 CIAO2A CIAO2B CIAO3 CIAPIN1 CIART CIB1 CIB2 CIB3 CIB4 CIBAR1 CIBAR1-DT CIBAR2

Factor: KMT2A (lysine methyltransferase 2A)
